NR1H2 (nuclear receptor subfamily 1 group H member 2) (part 1 of 2)
Homo sapiens, GTRD 20.06

Method: at least one ChIP-seq meta-cluster of the factor in the promoter, -1000 to +100 bp from the transcription start site

Bound genes (3569):
AADACP1 AAGAB AARS2 ABCA1 ABCA10 ABCA15P ABCA7 ABCB6 ABCB9 ABCC3 ABCD3 ABCF2 ABCG1 ABHD12 ABHD13 ABHD16A ABHD2 ABLIM1 AC004233.1 AC004233.2 AC004870.2 AC005229.4 AC005256.1 AC005280.1 AC005632.3
AC005759.1 AC005921.2 AC006483.2 AC007403.1 AC007637.1 AC007950.2 AC008063.2 AC008083.3 AC008440.3 AC008507.2 AC008572.1 AC008738.1 AC008897.2 AC009088.3 AC009093.4 AC009126.1 AC009133.2 AC009133.4 AC010327.5 AC010761.2 AC010761.5 AC010976.1 AC011455.1 AC012317.1 AC012409.1
AC015795.1 AC015802.4 AC015849.2 AC016738.1 AC016773.1 AC016831.1 AC020656.2 AC020891.1 AC020934.2 AC021016.3 AC022182.1 AC022509.3 AC022509.4 AC022613.2 AC022916.1 AC026803.2 AC027031.2 AC027644.3 AC027801.1 AC044839.2 AC051619.8 AC068675.1 AC073283.2 AC073530.1 AC073842.2
AC078850.2 AC078929.1 AC083801.2 AC083843.2 AC083880.1 AC084018.1 AC084018.2 AC087190.2 AC087239.1 AC087289.5 AC087388.1 AC087521.3 AC091271.1 AC091820.2 AC092140.1 AC092142.2 AC092171.4 AC092675.1 AC092944.1 AC093503.1 AC093512.1 AC099541.1 AC100778.3 AC100791.1 AC100791.2
AC100835.1 AC103591.3 AC104534.1 AC106028.2 AC108142.1 AC111149.2 AC114271.1 AC114321.1 AC114956.1 AC116025.2 AC118553.1 AC120498.9 AC123595.2 AC124276.1 AC124861.1 AC127521.1 AC133550.3 AC135178.4 AC137630.3 AC138207.4 AC142472.1 AC144450.1 AC231533.1 AC233992.3 AC242426.2
AC242426.3 AC243585.2 AC254633.1 ACAA1 ACACA ACAP3 ACBD5 ACER2 ACIN1 ACOT9 ACP2 ACP6 ACSF3 ACSL1 ACSL3 ACSM3 ACSS2 ACTB ACTG1P25 ACTR1B ACTR3C ACTR6 ACVR1 ACY3 AD000671.3
ADAM22 ADAMTS6 ADAP1 ADAP2 ADARB1 ADAT2 ADD3 ADD3-AS1 ADGRF4 ADGRG3 ADGRG7 ADNP ADPGK ADPRHL1 ADPRS ADRA1D ADRM1 ADSL AF124730.1 AF213884.3 AFF1 AFG1L AFG3L2 AGAP1 AGBL2
AGBL5 AGBL5-AS1 AGFG1 AGK AGK-DT AGMO AGO2 AHCTF1 AHCYL1 AHNAK AHRR AIFM2 AIG1 AJUBA AK6 AKAP1 AKAP1-DT AKAP3 AKAP8 AKAP8L AKAP9 AKIRIN1 AKNA AKNAD1 AKR1A1
AKR1C4 AKT1S1 AKT2 AL020997.2 AL023693.1 AL033384.1 AL034349.1 AL049780.2 AL109811.4 AL121790.2 AL121820.2 AL121890.5 AL121970.1 AL133410.1 AL136298.1 AL137071.1 AL137802.2 AL138760.1 AL139246.4 AL139420.2 AL160291.1 AL160313.1 AL160408.4 AL161640.1 AL161729.1
AL163953.1 AL353651.1 AL355303.1 AL356310.1 AL356488.2 AL356859.1 AL357033.3 AL357140.2 AL358933.1 AL359182.1 AL359711.2 AL365356.4 AL450468.2 AL450992.1 AL451042.1 AL451085.1 AL513321.2 AL592430.2 AL691482.3 ALAS1 ALCAM ALDH18A1 ALDH1A2 ALDH3A1 ALDH3B1
ALDH4A1 ALDOA ALG10B ALG1L1P ALG5 ALKBH3 ALKBH3-AS1 ALOXE3 AMN1 AMN1-AS1 AMOTL2 AMPD3 ANAPC13 ANAPC2 ANK3 ANKMY1 ANKMY2 ANKRD1 ANKRD11 ANKRD12 ANKRD13A ANKRD13D ANKRD17 ANKRD17-DT ANKRD22
ANKRD26 ANKRD40 ANKZF1 ANP32E ANXA1 ANXA10 ANXA11 ANXA2 AOPEP AOX1 AP000769.2 AP000892.1 AP001107.5 AP001160.2 AP001160.3 AP001178.1 AP001267.1 AP001363.2 AP002478.2 AP003119.3 AP004609.1 AP004609.3 AP005329.3 AP1AR AP1M1
AP2M1 AP2S1 AP3S1 AP3S2 AP4B1 AP4E1 APBB2 API5 APLP2 APOLD1 AQP3 AQP5 AQP5-AS1 AQP7 AQR ARAP2 AREG ARFIP2 ARFRP1 ARHGAP21 ARHGAP26 ARHGAP32 ARHGAP40 ARHGAP42-AS1 ARHGDIB
ARHGEF1 ARHGEF10L ARHGEF12 ARHGEF16 ARHGEF17 ARHGEF2 ARHGEF2-AS1 ARHGEF37 ARHGEF9 ARID1A ARID2 ARID5B ARL14 ARL14EPL ARL14EPP1 ARL2BP ARL6IP1 ARL6IP6 ARMC5 ARMC7 ARMH3 ARNT ARPC1B ARPC4 ARPC4-TTLL3
ARPC5L ARRB2 ARRDC3 ARV1 ARVCF ASAH1 ASB7 ASCC2 ASH1L ASNS ASPSCR1 ATAD2 ATAD2B ATAD5 ATAT1 ATF3 ATF6 ATF6-DT ATF7 ATF7-NPFF ATG101 ATG12 ATG16L2 ATG9A ATMIN
ATOSB ATP10B ATP13A4 ATP1B1 ATP5MC2 ATP5MC3 ATP5MG ATP5MK ATP5PD ATP6V0C ATP6V0D1 ATP6V1C1 ATP8A1 ATP8B1 ATP8B3 ATPSCKMT ATR ATXN7L1 AURKA AURKAIP1 AXL B3GALT4 B3GALT9 B3GAT3 B3GLCT
B4GALT4 B4GALT5 BACC1 BAG2 BAG6 BAIAP2 BAIAP2-DT BAZ2A BAZ2B BBC3 BBLN BBOX1 BBS4 BCAN-AS2 BCAR1 BCAR3 BCAS1 BCAT2 BCCIP BCKDK BCL2L1 BCL2L12 BCL3 BCL6 BCL9
BCL9L BDH1 BEST1 BEST3 BET1L BGLAP BHLHE40 BHLHE41 BICRA BICRA-AS2 BIN1 BLOC1S5 BLOC1S5-TXNDC5 BLTP2 BLVRB BMF BMS1 BMS1P4 BMS1P4-AGAP5 BNIP1 BOD1L1 BOLA1 BORCS8 BPHL BPNT1
BPTF BRAT1 BRCA1 BRD2 BRINP2 BROX BSCL2 BSDC1 BTBD16 BTBD19 BTBD8 BTG1 BTK BUD13 BUD13-DT BUD31 BX323046.1 BZW1 BZW2 C10orf88 C10orf90 C11orf52 C11orf68 C11orf86 C12orf57
C12orf76 C13orf46 C14orf119 C14orf93 C17orf75 C18orf32 C19orf33 C19orf73 C1orf159 C1orf21 C1orf226 C1orf74 C20orf96 C21orf91 C2CD5 C2orf92 C3orf36 C4BPB C4orf36 C5orf34 C6orf132 C6orf52 C6orf62 C7orf25 C9orf72
CA11 CA13 CA2 CAAP1 CABLES2 CACNA1A CADM2 CAGE1 CALCOCO1 CALM3 CANT1 CAPN2 CAPN6 CAPN8 CAPNS1 CAPZA2 CARD10 CASC11 CASC3 CASC9 CASP4 CASTOR3P CATSPERB CBL CBLL1
CBLL1-AS1 CBY1 CCDC106 CCDC127 CCDC159 CCDC174 CCDC186 CCDC192 CCDC198 CCDC7 CCDC80 CCDC85C CCDC9 CCDC97 CCDC9B CCN2 CCNA2 CCNB3 CCNC CCND1 CCND3 CCNI CCNL1 CCNT2 CCT4
CCT5 CCT7 CD151 CD164 CD22 CD2BP2 CD55 CD58 CD63 CD68 CDC34 CDC40 CDC42EP1 CDC42SE1 CDC45 CDC6 CDC73 CDCA7 CDCA7L CDH26 CDIPT CDIPTOSP CDK12 CDK16 CDK5RAP1
CDK8 CDKL3 CDKN1A CDKN2C CDON CDS1 CDS2 CDT1 CDV3 CEACAM1 CEACAM16-AS1 CEBPB CEBPB-AS1 CELF3 CELSR1 CELSR3 CENPE CENPN CENPP CENPQ CENPS CENPS-CORT CENPU CEP112 CEP164
CEP250 CEP55 CEP57L1 CEP63 CEP72 CEP95 CFAP20 CFAP221 CFAP418 CFAP45 CFAP65-AS1 CFAP68 CFAP69 CFAP77 CFAP96 CFDP1 CFL1 CFLAR-AS1 CHAMP1 CHCHD1 CHCHD6 CHCHD7 CHD2 CHD6 CHD8
CHEK1 CHID1 CHILL1 CHMP2A CHMP3 CHMP4B CHP1 CHPF CHTF18 CIC CIITA CIMIP2C CIP2A CISD3 CITED1 CITED2 CIZ1 CKB CLCN3 CLCN6 CLDN10-AS1 CLDN11 CLDN4 CLDN6 CLGN
CLIP1 CLIP4 CLK1 CLK3 CLNS1A CLP1 CLPTM1L CLRN3 CLTB CLTC CMC2 CMTR2 CNBD2 CNEP1R1 CNIH2 CNIH3 CNOT10 CNOT11 CNOT12 CNOT6 COA1 COASY COBLL1 COG2 COG3
COG4 COG5 COIL COL16A1 COL4A2 COMMD1 COMMD2 COMMD4 COMMD6 COMT COPS2 COPS4 COPS5 COPS7A COPS7B COQ4 COQ5 COQ8B COTL1 COX16 COX17 COX18 COX20 COX7C CPA3
CPB2-AS1 CPEB3 CPEB4 CPNE1 CPSF1 CPSF2 CPSF4 CPT2 CRCP CREB1 CREB3 CREB5 CREBL2 CRKL CRTC2 CRY2 CRYBG1 CRYBG2 CRYZ CSNK1A1 CSNK1D CSNK2A1 CSPP1 CSTA CSTB
CSTF1 CSTF3 CSTF3-DT CT70 CTDSP1 CTNNA1 CTNNA1-AS1 CTNNB1 CTSA CTSB CTSD CTSH CTU2 CUEDC1 CUL1 CUL2 CUL3 CUL4A CUL7 CUL9 CWC25 CWC27 CWF19L1 CWF19L2 CXCL8
CYCS CYP2B6 CYP2R1 CYP3A5 CYP4F12 CYP4F3 CYREN CYRIB DAAM1 DAGLB DAP-DT DAP3 DAPP1 DAXX DBP DBR1 DBT DCAF11 DCAF6 DCDC1 DCLRE1B DCP1A DCTN1 DCTPP1 DCUN1D3
DCUN1D4 DDAH2 DDB1 DDB2 DDC DDC-AS1 DDI2 DDIAS DDIT3 DDIT4-AS1 DDR1 DDX10 DDX18 DDX41 DDX46 DDX5 DDX54 DDX6 DEDD DELEC1 DENND3 DENND4A DENND4B DENND5B-AS1 DENR
DEPDC4 DEPP1 DERA DERL1 DET1 DFFA DGAT1 DGAT2 DGAT2-DT DGCR8 DHRS3 DHRS9 DHX57 DHX8 DIAPH1 DISP3 DLAT DLGAP1-AS6 DLST DMAC2L DMAP1 DNAAF3 DNAH11 DNAJB12 DNAJB4
DNAJB9 DNAJC11 DNAJC14 DNAJC16 DNAJC2 DNAJC24 DNAJC28 DNAJC8 DNAJC9-AS1 DNASE1 DNLZ DNM1 DNM2 DNMBP DNMT1 DOCK4 DOHH DOK4 DOT1L DPH1 DPH3 DPM1 DPM2 DPP8 DPP9
DPY19L4 DR1 DRAM1 DRAP1 DSP DSP-AS1 DST DSTYK DTNB DTNBP1 DTWD1 DTX3L DTX4 DUS1L DUS4L DUSP1 DUSP19 DUSP6 DUT DUT-AS1 DVL2 DXO DYNC2I1 DZIP3 E2F4
E2F6 E4F1 EBAG9 ECE1 ECI1 ECT2 EDC4 EED EEF1A1 EEF1A1P23 EEF1D EEF1G EEF2K EEFSEC EEPD1 EFCAB14 EFCAB7 EFNA1 EFNA5 EGF EGLN2 EHBP1 EHD1 EHD4 EHF
EHMT1 EHMT2 EIF1 EIF2AK2 EIF2AK3 EIF2AK3-DT EIF2AK4 EIF2B3 EIF2B4 EIF2B5 EIF2D EIF3B EIF3F EIF3H EIF4A1 EIF4B EIF4E2 EIF4EBP3 EIF4G2 EIF5A2 EIF6 ELF1 ELF3 ELL2 ELMO3
ELMOD2 ELMOD3 ELOVL6 ELP3 EMG1 EMG1-1 EML2 EMP1 ENAH ENC1 ENKD1 ENO3 ENPP3 ENSG00000064489 ENSG00000105793 ENSG00000111671 ENSG00000111850 ENSG00000120341 ENSG00000120709 ENSG00000124224 ENSG00000139323 ENSG00000146147 ENSG00000163156 ENSG00000167807 ENSG00000170919
ENSG00000176912 ENSG00000177738 ENSG00000177822 ENSG00000179038 ENSG00000181222 ENSG00000186854 ENSG00000187534 ENSG00000196295 ENSG00000196741 ENSG00000196826 ENSG00000197099 ENSG00000197182 ENSG00000198106 ENSG00000205464 ENSG00000205622 ENSG00000213594 ENSG00000213904 ENSG00000214289 ENSG00000214900 ENSG00000215067 ENSG00000215154 ENSG00000215486 ENSG00000215790 ENSG00000217801 ENSG00000219993
ENSG00000223396 ENSG00000223635 ENSG00000223669 ENSG00000223725 ENSG00000223745 ENSG00000224032 ENSG00000224043 ENSG00000224157 ENSG00000224467 ENSG00000224505 ENSG00000224579 ENSG00000224897 ENSG00000225511 ENSG00000225727 ENSG00000225760 ENSG00000225806 ENSG00000225969 ENSG00000226330 ENSG00000226435 ENSG00000226472 ENSG00000226580 ENSG00000226652 ENSG00000226803 ENSG00000226819 ENSG00000226942
ENSG00000226968 ENSG00000227014 ENSG00000227036 ENSG00000227038 ENSG00000227248 ENSG00000227589 ENSG00000227634 ENSG00000227959 ENSG00000228265 ENSG00000228293 ENSG00000228323 ENSG00000228350 ENSG00000228437 ENSG00000228481 ENSG00000228624 ENSG00000229143 ENSG00000229167 ENSG00000229473 ENSG00000229666 ENSG00000229766 ENSG00000230124 ENSG00000230310 ENSG00000230438 ENSG00000230641 ENSG00000230731
ENSG00000230834 ENSG00000231170 ENSG00000232298 ENSG00000232874 ENSG00000233117 ENSG00000233124 ENSG00000233529 ENSG00000233797 ENSG00000234678 ENSG00000234690 ENSG00000234784 ENSG00000235042 ENSG00000235214 ENSG00000235497 ENSG00000235549 ENSG00000235944 ENSG00000236307 ENSG00000236318 ENSG00000236420 ENSG00000236751 ENSG00000237352 ENSG00000237854 ENSG00000238123 ENSG00000239332 ENSG00000239523
ENSG00000239899 ENSG00000239969 ENSG00000240216 ENSG00000240875 ENSG00000241456 ENSG00000241907 ENSG00000242242 ENSG00000243280 ENSG00000244167 ENSG00000244619 ENSG00000245281 ENSG00000245322 ENSG00000245750 ENSG00000245904 ENSG00000246250 ENSG00000246263 ENSG00000247199 ENSG00000248538 ENSG00000248740 ENSG00000248925 ENSG00000249572 ENSG00000249650 ENSG00000249673 ENSG00000250247 ENSG00000250299
ENSG00000250910 ENSG00000251131 ENSG00000251537 ENSG00000253125 ENSG00000253133 ENSG00000253227 ENSG00000253549 ENSG00000253552 ENSG00000253582 ENSG00000253603 ENSG00000253618 ENSG00000253666 ENSG00000253669 ENSG00000253720 ENSG00000254275 ENSG00000254732 ENSG00000254929 ENSG00000255045 ENSG00000255139 ENSG00000255198 ENSG00000255254 ENSG00000255270 ENSG00000255292 ENSG00000255439 ENSG00000255508
ENSG00000255513 ENSG00000255606 ENSG00000255641 ENSG00000255819 ENSG00000255823 ENSG00000256028 ENSG00000256206 ENSG00000256632 ENSG00000256861 ENSG00000256950 ENSG00000257327 ENSG00000257489 ENSG00000257512 ENSG00000257649 ENSG00000257878 ENSG00000258082 ENSG00000258101 ENSG00000258186 ENSG00000258404 ENSG00000258469 ENSG00000258529 ENSG00000258657 ENSG00000258677 ENSG00000258973 ENSG00000259242
ENSG00000259265 ENSG00000259380 ENSG00000259467 ENSG00000259522 ENSG00000259579 ENSG00000259641 ENSG00000259784 ENSG00000259827 ENSG00000259943 ENSG00000260156 ENSG00000260213 ENSG00000260219 ENSG00000260233 ENSG00000260328 ENSG00000260342 ENSG00000260404 ENSG00000260443 ENSG00000260498 ENSG00000260519 ENSG00000260526 ENSG00000260572 ENSG00000260774 ENSG00000260806 ENSG00000260927 ENSG00000261071
ENSG00000261427 ENSG00000261553 ENSG00000263369 ENSG00000263370 ENSG00000263809 ENSG00000263884 ENSG00000263934 ENSG00000264057 ENSG00000264187 ENSG00000264772 ENSG00000266575 ENSG00000266955 ENSG00000267140 ENSG00000267174 ENSG00000267375 ENSG00000267395 ENSG00000267452 ENSG00000267598 ENSG00000267653 ENSG00000268133 ENSG00000269646 ENSG00000270069 ENSG00000270136 ENSG00000270269 ENSG00000270344
ENSG00000270775 ENSG00000270876 ENSG00000271040 ENSG00000271361 ENSG00000271380 ENSG00000271430 ENSG00000271888 ENSG00000271980 ENSG00000272273 ENSG00000272502 ENSG00000272523 ENSG00000272645 ENSG00000272662 ENSG00000272677 ENSG00000272721 ENSG00000272752 ENSG00000272894 ENSG00000272916 ENSG00000273004 ENSG00000273015 ENSG00000273062 ENSG00000273154 ENSG00000273249 ENSG00000273345 ENSG00000273674
ENSG00000273961 ENSG00000274259 ENSG00000274430 ENSG00000274760 ENSG00000275198 ENSG00000275944 ENSG00000276496 ENSG00000276784 ENSG00000277108 ENSG00000277602 ENSG00000278013 ENSG00000278050 ENSG00000278144 ENSG00000278334 ENSG00000278388 ENSG00000278952 ENSG00000279022 ENSG00000279029 ENSG00000279086 ENSG00000279164 ENSG00000279320 ENSG00000279407 ENSG00000279422 ENSG00000279601 ENSG00000279753
ENSG00000279799 ENSG00000279859 ENSG00000280050 ENSG00000280152 ENSG00000280155 ENSG00000280252 ENSG00000280265 ENSG00000280266 ENSG00000280277 ENSG00000280303 ENSG00000280326 ENSG00000280426 ENSG00000280440 ENSG00000280607 ENSG00000280987 ENSG00000281311 ENSG00000281676 ENSG00000283234 ENSG00000283299 ENSG00000283635 ENTPD6 EPCAM EPHA2 EPHB2 EPN3
EPS8 EPS8L1 EPS8L2 EPS8L3 ERBB2 ERBB3 ERCC1 ERCC5 ERGIC1 ERI2 ERLIN2 ERMP1 ERN1 ERP27 ERP29 ESAM ESAM-AS1 ESF1 ESRP2 ESRRG ESYT1 ETNK1-DT ETV2 ETV5 EWSR1
EXD1 EXD3 EXOC8 EXOSC3 EXOSC4 EXOSC6 EXOSC8 EXPH5 EXT1 EYS EZR F5 FABP5P3 FAF1 FAF2 FAHD1 FAM107B FAM110A FAM110C FAM133B FAM13A FAM156A FAM168A FAM174C FAM20B
FAM21EP FAM220A FAM227A FAM227B FAM228B FAM229B FAM3D FAM43A FAM47E FAM81A FAM8A1 FANCI FANK1 FANK1-AS1 FASN FASTK FASTKD1 FASTKD4 FASTKD5 FBF1 FBXL14 FBXL17 FBXL9P FBXO24 FBXO32
FBXO33 FBXO34 FBXO34-AS1 FBXO38 FBXO46 FBXW2 FBXW7 FCHSD2 FDX2 FDXACB1 FER1L4 FEZ2 FGD3 FGD5-AS1 FGF21 FGF9 FHIP1B FHL2 FIRRE FIS1 FKBP2 FKBP3 FLCN FLG-AS1 FLOT1
FLT3LG FMC1 FMC1-LUC7L2 FMN1 FMO9P FNBP4 FNDC3B FOS FOSL1 FOSL2 FOXA1 FOXA3 FOXJ3 FOXK2 FOXN3 FOXP2 FRA10AC1 FRAT1 FRAT2 FRG1 FRG1-DT FRMD4B FRMD6 FSIP1 FTL
FTO FTSJ1 FUS FUT1 FUT8 FUZ FYRD1 FZD1 FZD5 G3BP1 G6PC3 G6PD GABARAPL1 GABPA GABPB2 GABRE GADD45A GADD45B GALE GALK2 GALM GALNT10 GALNT4 GALNT9 GALT
GANAB GAPDH GARS1 GAS2 GAS5 GCA GCLM GCN1 GCNT3 GDF15 GDF5 GDF9 GEMIN6 GEMIN7 GET3 GET4 GFM1 GFM2 GGNBP2 GIN1 GIPC1 GLUD1P3 GMDS GNAL GNAS
GNB2 GNG3 GNG5 GNL1 GNPTG GOLGA7B GOLT1A GORASP2 GOSR1 GPALPP1 GPAT4 GPATCH2 GPER1 GPN2 GPNMB GPR108 GPR137 GPR156 GPR173 GPR199P GPR35 GPR39 GPR87 GPS2 GPT2
GRAMD4 GRB7 GRHL2 GRHL3 GRID1-AS2 GRIPAP1 GSDMD GSE1 GSPT1 GSS GSTA4 GSTCD GSTO1 GSTO2 GTF2B GTF2IRD1P1 GTF3C3 GVQW3 H1-10 H1-4 H2AC10P H2AC12 H2AC15 H2AC17 H2AC20
H2AC25 H2AZ1 H2BC10 H2BC12 H2BC15 H2BC17 H2BC18 H2BC21 H3C1 H3C12 H4C11 H4C12 H4C13 H4C16 H4C2 H4C3 H4C4 H4C5 H4C8 HACD2 HADH HAGH HAL HAP1 HAUS2
HAUS3 HAUS8 HAVCR2 HAX1 HBP1 HCAR1 HCFC1R1 HCG15 HCG25 HCG9 HDAC1 HDAC2 HDAC5 HDAC7 HDGF HEATR1 HEG1 HELQ HEPH HERPUD2 HERPUD2-AS1 HES1 HEXB HEXIM1 HEXIM2
HGD HHLA2 HIBCH HIGD2B HIKESHI HINT3 HIRA HISLA HIST1H3B HJV HKDC1 HLA-G HLA-V HM13 HM13-AS1 HMCES HMGB1 HMGCR HMOX2 HNF1A HNF4G HNMT HNRNPA0 HNRNPD HNRNPDL
HNRNPH3 HNRNPU HNRNPUL1 HOXA11 HOXA11-AS HOXA13 HOXB9 HOXC6 HPCA HRCT1 HRH1 HS1BP3-IT1 HSD17B1 HSD17B11 HSD17B12 HSD17B2 HSD17B8 HSP90AA1 HSPA1A HSPA1L HSPA8 HSPB1 HSPD1 HSPE1 HSPE1-MOB4
